ubiquitin-protein transferase activity
Nakaseomyces glabratus CBS 138, Gene Ontology annotations

Catalysis of the transfer of ubiquitin from one protein to another via the reaction X-Ub + Y = Y-Ub + X, where both X-Ub and Y-Ub are covalent linkages.

Identifier: GO:0004842
Parent terms: is a ubiquitin-like protein transferase activity
Child terms with annotated genes: ubiquitin protein ligase activity (15); ubiquitin conjugating enzyme activity (5)
Aspect: molecular function
Evidence codes: IEA electronic annotation; IMP mutant phenotype; ISO sequence orthology

Genes annotated directly (5):
- BRE1 (E3 ubiquitin-protein ligase BRE1): enables, IEA | contributes to, IMP PMID:40850399
- PEX10 (ubiquitin-protein ligase peroxin 10): enables, ISO PMID:16978390
- PEX12 (ubiquitin-protein ligase peroxin 12): enables, ISO PMID:16978390
- PEX4 (E2 ubiquitin-protein ligase peroxin 4): enables, ISO PMID:16978390
- RAD6 (E2 ubiquitin-conjugating protein RAD6): contributes to, IMP PMID:40850399

Genes annotated directly: enables, IEA (10):
CAGL0B02695g, CAGL0F07821g, CAGL0G02651g, CAGL0G07733g, CAGL0I01672g, CAGL0I05456g, CAGL0J03102g, CAGL0J09108g, CAGL0L11330g, CAGL0M10175g

Further genes annotated to more specific terms (16):
CAGL0K08052g, CAGL0D03344g, CAGL0I04576g, CAGL0E04752g, CAGL0M07359g, CAGL0H09350g, CAGL0G08063g, CAGL0K02013g, CAGL0H07315g, CAGL0H03157g, RBX1, CAGL0D02772g, CAGL0L01947g, CAGL0A03432g, CAGL0J03586g, CAGL0M07568g
